Organism: Schizosaccharomyces pombe
Source: Gene Ontology annotations
Aspect: biological process
Evidence codes: IBA biological aspect of ancestor; IEA electronic annotation; NAS non-traceable author statement

Genes annotated directly (10):
- pop100 (Rnase P/MRP subunit): involved in, NAS PMID:25401760
- pop23 (Rnase P/MRP subunit): involved in, NAS PMID:25401760
- pop4 (Rnase P/MRP subunit): involved in, NAS PMID:25401760
- pop5 (Rnase P/MRP subunit Pop5): involved in, NAS PMID:25401760; IEA
- pop6 (protein Pop6): involved in, NAS PMID:25401760
- pop7 (Rnase P/MRP subunit Pop7): involved in, NAS PMID:25401760
- pop8 (RNase P and RNase MRP subunit Pop8): involved in, NAS PMID:25401760; IBA
- rmp1 (ribonuclease MRP complex subunit): involved in, NAS PMID:25401760
- rpp1 (RNA-binding RNA processing protein Rpp1): involved in, NAS PMID:25401760
- rpp21 (RNase MRP subunit): involved in, NAS PMID:25401760

Genes annotated directly: involved in, IBA (6):
mak16, mpp6, mtr4, cti1, tif6, las1

Complexes and other annotated entities (1):
- Ribonuclease MRP complex: involved in, NAS PMID:25401760

Further genes annotated to more specific terms (38):
nsa2, rpf1, rex3, rpl3703, esf2, rrs1, rrp4, rrp43, csl4, dhp1, rex1, utp24, mtr3, rrp15, ytm1, urb1, rpl701, kri1, ppp1, eri1, enp1, rcl1, rpp40, erb1, nop9,
rrp9, rrp40, din1, rrp6, rrp42, grc3, dis3, rps21, rrp41, rpl3702, rrp45, rrp46, spb1

GO term: maturation of 5.8S rRNA
Any process involved in the maturation of a precursor 5.8S ribosomal RNA (rRNA) molecule into a mature 5.8S rRNA molecule.
Identifier: GO:0000460
Parent terms: is a rRNA processing
Child terms with annotated genes: maturation of 5.8S rRNA from tricistronic rRNA transcript (SSU-rRNA, 5.8S rRNA, LSU-rRNA) (49)
